histone H2AS1 kinase activity
Macaca mulatta, Gene Ontology annotations

Catalysis of the reaction: histone H2A-serine (position 1) + ATP = histone H2A-phosphoserine (position 1) + ADP. This reaction is the addition of a phosphate group to the serine residue at position 1 of histone H2A.

Identifier: GO:0044024
Synonyms: histone kinase activity (H2A-S1 specific); histone serine kinase activity (H2A-S1 specific); histone-serine kinase activity (H2A-S1 specific)
Parent terms: is a protein serine/threonine kinase activity; is a histone H2A kinase activity
Aspect: molecular function
Evidence codes: IEA electronic annotation

Genes annotated directly (1):
- RPS6KA5 (ribosomal protein S6 kinase A5): enables, IEA
